Phenotype: adult CNS glial cell
Species: Drosophila melanogaster
Database: FlyBase phenotype annotations (phenotypic class, or the anatomical structure affected)
Description: Glial cell that is part of the adult central nervous system.
Identifier: FBbt:00100499
Synonyms: adult central nervous system glial cell
Parent terms: is a CNS glial cell; is a adult glial cell; part of adult central nervous system
Child terms with annotated genes: adult cell body glial cell (1); adult brain surface glial cell (8); adult neuropil glial cell (3); adult optic lobe glial cell (15)

Genes whose perturbation gives this phenotype (4):
- mir-31a (mir-31a stem loop): mir-31a<KO.Gal4> PMID:28320737; mir-31a<KO> PMID:28320737; mir-31a<KO> (somatic clone) PMID:28320737
- sws (swiss cheese): sws<1> (adult stage) PMID:26634819
- P5CS (Delta[1]-pyrroline-5-carboxylate synthase): P5cs<67> PMID:32770108
- Gba1b (Glucocerebrosidase 1b): Gba1b<KO> PMID:38127816

Further genes annotated to more specific terms (18):
bmm, bnl, Cpes, ey, eya, Fak, gish, hh, htl, Marf, MetRS-m, ND-42, not, sicily, Smox, so, Tre1, Ubqn
